GOBP_CELLULAR_RESPONSE_TO_INSULIN_STIMULUS
Homo sapiens, MSigDB 2026.2.Hs, GO biological process

cellular response to insulin stimulus

Exact source: GO:0032869

Members (199):
IRS1, MAPK1, MTOR, EPRS1, CEACAM1, PIK3C2A, BCAR3, NR1H4, FOXO4, BCAR1, PDPK1, HRAS, RAB31, SOCS1, GCK, BGLAP, SLC9A1, AP3S1, PRKDC, MTCL2, GSK3A, IRS2, HMGCS2, IGF2, FOXE1,
AHSG, NCOA2, GPLD1, OTOP1, SHC1, SORBS1, PIP4K2A, INSRR, PARP1, G6PC1, PRKCD, RAB10, SOS2, PTPRE, KAT2B, INSIG2, SESN3, SP1, POU4F2, AKT1, XBP1, INSR, ERRFI1, GOT1, NCOA1,
GRB10, FFAR3, CAV2, APPL2, GSK3B, RBX1, MZB1, MYO5A, IGF1, SOCS7, SLC27A1, PIP4K2B, CPEB1, NDEL1, PTPN11, IGF1R, PDE3B, LPIN1, KANK1, APPL1, NCK1, RHOQ, PID1, PRKAA1, PIK3R2,
CUL7, OSBPL8, LPIN2, IGFBP1, FBXW8, TBC1D4, RAB8A, LEP, IL1B, MIR195, SYAP1, MIR1271, MIR107, SELENOS, INSIG1, GAB1, CBS, RAB13, ADIPOR1, AKT2, PPARG, INHBB, PTPN2, FUT7, AKT3,
ENSG00000274276, UCN2, PCK1, CA3, CAPN10, SOS1, ZFP36L1, MSTN, VWA2, STXBP4, SLC39A14, ALAS1, FOXC2, YWHAG, ERFE, ZDHHC7, SLC27A4, PTPN1, PIK3R3, IDE, GSTP1, CUL3, INPP5K, MIR15B, DENND4C,
TRARG1, PRKCZ, TSC2, SRD5A1, PIK3CA, RARRES2, PCK2, CTSD, OGT, IRS4, HDAC9, PRKCQ, PLA2G1B, RAF1, SNX5, EEF2K, PNPLA3, UCP2, PAK1, PIK3R1, VAMP2, ECHDC3, APC, LPIN3, SIK2,
MAPKAP1, PRKCB, USF1, PDK2, SLC2A4, ENPP1, HDAC5, PKM, PHIP, FER, SORL1, RB1, SIRT1, BLVRB, SLC25A33, INS, KBTBD2, SREBF1, BAIAP2, SLC22A12, FOXO1, GCLC, FBP1, TNS2, DNAI1,
ATP2B1, TAT, PRKCI, PKLR, PIP4K2C, CPEB2, SRSF5, MIR103A1, C1QTNF12, ADIPOQ, GHR, PCSK9, CFLAR, GKAP1, MAPK3, ZBTB7B, PDK4, TRIB3, C2CD5, GRB2, RPS6KB1, GRB14, SH2B2, NUCKS1
